RND3 (Homo sapiens): relations recorded in curated interaction databases

RND3 interacts with ABCC1 (BioGRID) [PMID 31871319]; ACSL3 (BioGRID) [PMID 31871319]; ACTA2 (BioGRID) [PMID 31871319]; ACTN1 (BioGRID) [PMID 31871319]; ADCY9 (BioGRID) [PMID 31871319]; ADD1 (BioGRID) [PMID 31871319]; ADD3 (BioGRID) [PMID 31871319]; ADGRL2 (BioGRID) [PMID 31871319]; AHCYL1 (BioGRID) [PMID 31871319]; AHCYL2 (BioGRID) [PMID 31871319]; AKAP12 (BioGRID) [PMID 31871319]; ANGPT1 (BioGRID) [PMID 35271311]; ANK3 (BioGRID) [PMID 31871319]; ANKRD26 (BioGRID) [PMID 31871319]; ARHGAP21 (BioGRID) [PMID 31871319]; ARHGAP35 (BioGRID) [PMID 22807448, 31871319]; ARHGAP5 (BIND/IntAct/BioGRID/HPRD) [PMID 12842009, 23622247, 31871319]; ATP1A1 (BioGRID) [PMID 31871319]; ATP1B3 (BioGRID) [PMID 31871319]; ATP2B1 (BioGRID) [PMID 31871319]; BAIAP2L1 (BioGRID) [PMID 31871319]; BASP1 (BioGRID) [PMID 31871319]; BLTP1 (BioGRID) [PMID 31871319]; BLTP3B (BioGRID) [PMID 31871319]; BMPR2 (BioGRID) [PMID 31871319].
RND3 interacts with BRAF (BioGRID) [PMID 31871319]; BSG (BioGRID) [PMID 31871319]; BTBD9 (BioGRID) [PMID 33961781]; C14orf119 (IntAct/BioGRID) [PMID 32296183]; C1orf226 (BioGRID) [PMID 31871319]; C2CD5 (BioGRID) [PMID 31871319]; CANX (BioGRID) [PMID 31871319]; CAPZB (BioGRID) [PMID 31871319]; CAV1 (BioGRID) [PMID 31871319]; CAVIN1 (BioGRID) [PMID 31871319]; CBARP (BioGRID) [PMID 31871319]; CCDC47 (BioGRID) [PMID 31871319]; CCDC8 (BioGRID) [PMID 31871319]; CCDC85C (BioGRID) [PMID 31871319]; CCDC88A (BioGRID) [PMID 31871319]; CD44 (BioGRID) [PMID 31871319]; CD99 (BioGRID) [PMID 31871319]; CDC42 (BioGRID) [PMID 31871319]; CDC42BPA (BioGRID) [PMID 31871319]; CDC42BPB (BioGRID) [PMID 31871319]; CDC42EP1 (BioGRID) [PMID 31871319]; CDCA3 (BioGRID) [PMID 31871319]; CDK5 (BioGRID) [PMID 31871319]; CFTR (IntAct) [PMID 35156780]; CIT (BioGRID) [PMID 12773565].
RND3 interacts with CKAP4 (BioGRID) [PMID 31871319]; CKB (BioGRID) [PMID 31871319]; CLTC (BioGRID) [PMID 31871319]; CNNM3 (BioGRID) [PMID 31871319]; CNP (BioGRID) [PMID 31871319]; CPD (BioGRID) [PMID 31871319]; CPLANE2 (IntAct/BioGRID) [PMID 32296183]; CPNE8 (BioGRID) [PMID 31871319]; CTBP1 (BioGRID) [PMID 31871319]; CTNNB1 (BioGRID) [PMID 31871319]; CTNND1 (BioGRID) [PMID 31871319]; CXADR (BioGRID) [PMID 31871319]; DBN1 (BioGRID) [PMID 31871319]; DDX4 (BioGRID) [PMID 31871319]; DEPDC1B (BioGRID) [PMID 31871319]; DHCR7 (BioGRID) [PMID 31871319]; DLG1 (BioGRID) [PMID 31871319]; DLG5 (BioGRID) [PMID 31871319]; DSC2 (BioGRID) [PMID 31871319]; DSG2 (BioGRID) [PMID 31871319]; DSP (BioGRID) [PMID 31871319]; DST (BioGRID) [PMID 31871319]; EFNB1 (BioGRID) [PMID 31871319]; EFNB2 (BioGRID) [PMID 31871319]; EFR3A (BioGRID) [PMID 31871319].
RND3 interacts with EGFR (BioGRID) [PMID 31871319]; EMC1 (BioGRID) [PMID 31871319]; EMC2 (BioGRID) [PMID 31871319]; EPB41L5 (BioGRID) [PMID 31871319]; EPHA2 (BioGRID) [PMID 31871319]; EPHB4 (BioGRID) [PMID 31871319]; ESYT1 (BioGRID) [PMID 31871319]; ETF1 (BioGRID) [PMID 31871319]; FAM131B (BioGRID) [PMID 31871319]; FAM135A (BioGRID) [PMID 31871319]; FAM171A1 (BioGRID) [PMID 31871319]; FAM83B (BioGRID) [PMID 31871319]; FARP1 (BioGRID) [PMID 31871319]; FASTKD2 (BioGRID) [PMID 31871319]; FBXW7 (BioGRID) [PMID 26108681]; FERMT2 (BioGRID) [PMID 31871319]; FHOD1 (BioGRID) [PMID 18786395]; FLOT2 (BioGRID) [PMID 31871319]; FLVCR1 (BioGRID) [PMID 31871319]; FNBP1 (BioGRID) [PMID 31871319]; FTSJ1 (BioGRID) [PMID 31871319]; GANAB (BioGRID) [PMID 31871319]; GLUD1 (BioGRID) [PMID 31871319]; HEATR1 (BioGRID) [PMID 31871319]; HLA-A (BioGRID) [PMID 31871319].
RND3 interacts with HNRNPH1 (BioGRID) [PMID 26760575]; IGF2R (BioGRID) [PMID 31871319]; IRS4 (BioGRID) [PMID 31871319]; ITGA2 (BioGRID) [PMID 31871319]; ITGA5 (BioGRID) [PMID 31871319]; ITGAV (BioGRID) [PMID 31871319]; ITGB1 (BioGRID) [PMID 31871319]; JPH1 (BioGRID) [PMID 31871319]; JUP (BioGRID) [PMID 31871319]; KCNB2 (BioGRID) [PMID 31871319]; KIAA1217 (BioGRID) [PMID 31871319]; KIAA1549 (BioGRID) [PMID 31871319]; KIDINS220 (BioGRID) [PMID 31871319]; KIRREL1 (BioGRID) [PMID 31871319]; KRT17 (BioGRID) [PMID 31871319]; KRT5 (BioGRID) [PMID 31871319]; KTN1 (BioGRID) [PMID 31871319]; LAMTOR1 (BioGRID) [PMID 31871319]; LEMD3 (BioGRID) [PMID 31871319]; LLGL1 (BioGRID) [PMID 31871319]; LONP1 (BioGRID) [PMID 31871319]; LRCH2 (BioGRID) [PMID 31871319]; LSR (BioGRID) [PMID 31871319]; LTV1 (BioGRID) [PMID 31871319]; MAML1 (BioGRID) [PMID 26108681].
RND3 interacts with MARCKS (BioGRID) [PMID 31871319]; MARK2 (BioGRID) [PMID 31871319]; MARK3 (BioGRID) [PMID 31871319]; MARVELD2 (BioGRID) [PMID 31871319]; MCAM (BioGRID) [PMID 31871319]; MCM3 (IntAct) [PMID 26132659]; MPP7 (BioGRID) [PMID 31871319]; MPRIP (BioGRID) [PMID 31871319]; MRPL16 (BioGRID) [PMID 31871319]; MTMR1 (BioGRID) [PMID 31871319]; MUC13 (BioGRID) [PMID 31871319]; MYO18A (BioGRID) [PMID 31871319]; MYO5A (BioGRID) [PMID 31871319]; MYO6 (BioGRID) [PMID 31871319]; NCLN (BioGRID) [PMID 31871319]; NECTIN2 (BioGRID) [PMID 31871319]; NECTIN3 (BioGRID) [PMID 31871319]; NEDD8 (BioGRID) [PMID 31871319]; NIBAN2 (BioGRID) [PMID 31871319]; NISCH (BioGRID) [PMID 31871319]; NOS1AP (BioGRID) [PMID 31871319]; NOTCH1 (BioGRID) [PMID 26108681, 31871319]; NOTCH2 (BioGRID) [PMID 31871319]; NUMB (BioGRID) [PMID 31871319]; OCLN (BioGRID) [PMID 31871319].
RND3 interacts with OLR1 (BioGRID) [PMID 31871319]; OSBPL8 (BioGRID) [PMID 31871319]; PACSIN2 (BioGRID) [PMID 31871319]; PALM (BioGRID) [PMID 31871319]; PALM2AKAP2 (BioGRID) [PMID 31871319]; PARD3 (BioGRID) [PMID 31871319]; PARD6B (BioGRID) [PMID 31871319]; PCDH7 (BioGRID) [PMID 31871319]; PDHX (BioGRID) [PMID 31871319]; PDXDC1 (BioGRID) [PMID 31871319]; PDZD11 (BioGRID) [PMID 31871319]; PEAK1 (BioGRID) [PMID 31871319]; PHACTR4 (BioGRID) [PMID 31871319]; PI4KA (BioGRID) [PMID 31871319]; PICALM (BioGRID) [PMID 31871319]; PIK3CA (IntAct) [PMID 34591642]; PIK3R1 (BioGRID) [PMID 31871319]; PIK3R2 (BioGRID) [PMID 31871319]; PKHD1 (BioGRID) [PMID 31871319]; PKP4 (BioGRID) [PMID 31871319]; PLEKHA1 (BioGRID) [PMID 31871319]; PLEKHA5 (BioGRID) [PMID 31871319]; PLEKHG5 (IntAct/BioGRID) [PMID 20811643, 22807448, 32296183, 33961781]; PLOD1 (BioGRID) [PMID 31871319]; PLXNB1 (IntAct/BioGRID) [PMID 12730235, 14732713, 22807448, 29040270].
RND3 interacts with PLXNB2 (IntAct/BioGRID) [PMID 29040270, 31871319]; PPFIA1 (BioGRID) [PMID 31871319]; PPFIBP1 (BioGRID) [PMID 31871319]; PPIA (BioGRID) [PMID 31871319]; PPP1R9A (BioGRID) [PMID 31871319]; PRKCI (BioGRID) [PMID 31871319]; PSMD1 (BioGRID) [PMID 31871319]; PTPN13 (BioGRID) [PMID 31871319]; PTPN14 (BioGRID) [PMID 31871319]; PTPRF (BioGRID) [PMID 31871319]; PTPRG (BioGRID) [PMID 31871319]; RAB7A (BioGRID) [PMID 31871319]; RALGAPA1 (BioGRID) [PMID 31871319]; RALY (BioGRID) [PMID 31871319]; RASAL2 (BioGRID) [PMID 31871319]; RBMX (BioGRID) [PMID 31871319]; RBPJ (BioGRID) [PMID 26108681]; RELL1 (BioGRID) [PMID 31871319]; RGS14 (BioGRID) [PMID 22807448]; RICTOR (BioGRID) [PMID 31871319]; ROBO1 (BioGRID) [PMID 31871319]; ROCK1 (BioGRID/HPRD) [PMID 12773565]; ROR2 (BioGRID) [PMID 31871319]; RPL36 (BioGRID) [PMID 31871319]; RPL38 (BioGRID) [PMID 31871319].
RND3 interacts with RPN1 (BioGRID) [PMID 31871319]; RUFY1 (BioGRID) [PMID 31871319]; SBF1 (BioGRID) [PMID 31871319]; SCRIB (BioGRID) [PMID 31871319]; SEMA4F (BioGRID) [PMID 31871319]; SFN (IntAct/BioGRID) [PMID 15778465, 23622247]; SH3BP4 (BioGRID) [PMID 31871319]; SHMT2 (BioGRID) [PMID 31871319]; SKP2 (BioGRID) [PMID 24045951]; SLC12A2 (BioGRID) [PMID 31871319]; SLC12A7 (BioGRID) [PMID 31871319]; SLC1A5 (BioGRID) [PMID 31871319]; SLC25A1 (BioGRID) [PMID 31871319]; SLC2A1 (BioGRID) [PMID 31871319]; SLC38A1 (BioGRID) [PMID 31871319]; SLC39A10 (BioGRID) [PMID 31871319]; SLC39A14 (BioGRID) [PMID 31871319]; SLC39A6 (BioGRID) [PMID 31871319]; SLC3A2 (BioGRID) [PMID 31871319]; SLC4A7 (BioGRID) [PMID 31871319]; SLC6A15 (BioGRID) [PMID 31871319]; SLC6A8 (BioGRID) [PMID 31871319]; SLC7A11 (BioGRID) [PMID 31871319]; SLC7A5 (BioGRID) [PMID 31871319]; SLITRK4 (BioGRID) [PMID 31871319].
RND3 interacts with SLITRK5 (BioGRID) [PMID 31871319]; SMCR8 (BioGRID) [PMID 31871319]; SNAP23 (BioGRID) [PMID 31871319]; SNRPF (BioGRID) [PMID 31871319]; SNRPN (BioGRID) [PMID 31871319]; SNTB1 (BioGRID) [PMID 31871319]; SOAT1 (BioGRID) [PMID 31871319]; SOD1 (BioGRID) [PMID 31871319]; SPTAN1 (BioGRID) [PMID 31871319]; SPTBN1 (BioGRID) [PMID 31871319]; SPTBN2 (BioGRID) [PMID 31871319]; SRC (BioGRID) [PMID 35831314]; SRP9 (BioGRID) [PMID 31871319]; SRPRB (BioGRID) [PMID 31871319]; SRRT (BioGRID) [PMID 31871319]; SSRP1 (BioGRID) [PMID 31871319]; STEAP3 (BioGRID) [PMID 31871319]; STIM1 (BioGRID) [PMID 31871319]; SULT1A1 (BioGRID) [PMID 31871319]; TBC1D8 (BioGRID) [PMID 31871319]; TFRC (BioGRID) [PMID 31871319]; TIMM17B (HPRD) [PMID 11940653]; TMOD3 (BioGRID) [PMID 31871319]; TMPO (BioGRID) [PMID 31871319]; TPM1 (BioGRID) [PMID 31871319].
RND3 interacts with TPM3 (BioGRID) [PMID 31871319]; TPM4 (BioGRID) [PMID 31871319]; TRABD (BioGRID) [PMID 31871319]; TRIOBP (BioGRID) [PMID 31871319]; TRPM7 (BioGRID) [PMID 31871319]; TXNL1 (BioGRID) [PMID 31871319]; UBXN11 (BioGRID) [PMID 11940653]; UBXN4 (BioGRID) [PMID 31871319]; UNC5B (BioGRID) [PMID 31871319]; USP6NL (BioGRID) [PMID 31871319]; UTP18 (BioGRID) [PMID 31871319]; VAMP3 (BioGRID) [PMID 31871319]; VANGL1 (BioGRID) [PMID 31871319]; VANGL2 (BioGRID) [PMID 31871319]; VAPA (BioGRID) [PMID 31871319]; VPS33B (BioGRID) [PMID 31871319]; VRK2 (BioGRID) [PMID 31871319]; WDR6 (BioGRID) [PMID 31871319]; WWOX (BioGRID) [PMID 31871319]; XPR1 (BioGRID) [PMID 31871319]; YES1 (BioGRID) [PMID 31871319]; YKT6 (BioGRID) [PMID 31871319]; YWHAB (IntAct/BioGRID) [PMID 23622247, 33961781]; YWHAE (IntAct) [PMID 23622247]; YWHAG (IntAct) [PMID 23622247].
RND3 interacts with YWHAH (IntAct) [PMID 23622247]; YWHAQ (IntAct) [PMID 23622247]; YWHAZ (IntAct) [PMID 23622247]; ZDHHC5 (BioGRID) [PMID 31871319].